Organism: Rattus norvegicus
Source: miEAA, miRWalk GO mature

microRNAs (1):
- rno-miR-122-5p

microRNA set: GO0015809 arginine transport
